metastatic
Homo sapiens, Harmonizome dataset GeneRIF Biological Term Annotations

Set type: biological term
Association: gene-biological term associations from literature-supported statements describing functions of genes
Measurement: association by literature curation

Genes (967):
ABCB1, ABCC2, ABCC5, ABCE1, ABCG2, ABI3, ABL2, ACAT1, ACE, ACKR1, ACKR4, ACTA2, ACTB, ACTN1, ACTN4, ADAM10, ADAM15, ADAM23, ADAM9, ADAMTS1, ADAMTS9, ADGRE5, ADGRF3, ADGRF5, ADGRG1,
ADRM1, AFP, AGER, AGO1, AGO2, AGR2, AGRN, AHR, AKAP12, AKAP13, AKT1, AKT2, ALB, ALDH1A1, ALK, ALOX12, ANGPT2, ANGPTL2, ANPEP, ANXA1, ANXA11, ANXA2, APC, APOA1, APOA2,
APOE, AQP1, AQP3, AQP8, AR, ARG1, ARHGDIA, ARHGEF2, ARID1A, ASAH1, ASAP1, ASRGL1, ATF2, ATM, ATP1A1, AURKA, AURKB, AXIN2, AZGP1, B2M, B3GNT8, B4GALT1, BAMBI, BAP1, BARD1,
BAX, BCAR1, BCL2, BCL2L1, BCL2L11, BCL3, BECN1, BGLAP, BHLHE41, BIN1, BIRC2, BIRC5, BLTP2, BMI1, BMP2, BMP4, BMP6, BMPR2, BNIP3, BPTF, BRAF, BRCA1, BRMS1, BSG, BST1,
BUB1, CA9, CALCA, CALCR, CALR, CANX, CAP1, CAPN2, CASC3, CASP10, CASP14, CASP3, CASP5, CASP7, CASP8, CASR, CAST, CAV1, CBR3, CBX1, CBX2, CBX5, CCL16, CCL20, CCL24,
CCL5, CCN1, CCN2, CCN3, CCN6, CCND1, CCNE1, CCNE2, CCR6, CCR7, CD151, CD1D, CD24, CD274, CD276, CD40, CD40LG, CD44, CD70, CD82, CD9, CDC25A, CDC6, CDCP1, CDH1,
CDH11, CDH17, CDH2, CDH23, CDH3, CDKN1A, CDKN1B, CDKN2A, CDX2, CEACAM1, CEACAM5, CEACAM6, CEBPB, CFH, CFLAR, CGB3, CHGA, CHI3L1, CHST11, CIITA, CIP2A, CLDN1, CLDN2, CLDN4, CLDN7,
CLU, COL18A1, COL1A1, COL1A2, COL4A1, COPS5, COTL1, CPEB4, CREB1, CREB3, CREB3L1, CRIPTO, CRK, CRP, CRX, CRYBG1, CSE1L, CSPG4, CST6, CTAG1B, CTBP2, CTLA4, CTNNA3, CTNNAL1, CTNNB1,
CTNND1, CTSL, CUL4A, CX3CR1, CXCL12, CXCL5, CXCL8, CXCR1, CXCR2, CXCR4, CXCR5, CYP11A1, CYP19A1, DACH1, DAPK1, DBN1, DCN, DDC, DDX11, DDX20, DGKZ, DIAPH3, DICER1, DKK1, DLC1,
DPP4, DPT, DPYD, DRG1, DROSHA, DSG1, DSG3, E2F1, E2F3, E2F4, EBAG9, ECM1, EDN1, EDN3, EDNRA, EDNRB, EEF1A1, EFNB2, EFS, EGF, EGFL7, EGFR, EGR1, EIF4E, EIF4EBP1,
EIF5A, EIF5A2, ELF3, ENG, EPAS1, EPB41L3, EPCAM, EPHA2, EPHB4, EPHB6, ERBB2, ERBB3, ERBB4, ERCC1, ERCC2, EREG, ERG, ERLEC1, ESAM, ESR1, ESR2, ETS1, ETV1, ETV4, ETV5,
EZH2, EZR, F2R, F3, FADD, FAM3C, FAS, FASLG, FASN, FBLN5, FCGR2A, FCGR2B, FCGR3A, FCGR3B, FGF2, FGFR1, FGFR2, FGFR3, FHL1, FLNA, FLOT2, FLT1, FLT4, FN1, FNBP1L,
FNTB, FOLH1, FOSL1, FOXA1, FOXA2, FOXF1, FOXM1, FOXO1, FOXO3, FPGS, FRMD4A, FSCN1, FSCN2, FTH1, FTL, FUT1, FUT4, FXYD5, FZD7, GAB2, GADD45A, GALNT12, GALNT7, GAS6, GATA3,
GCNT1, GDF15, GFAP, GH1, GHR, GHSR, GJA1, GJB1, GJB2, GLG1, GLI1, GLO1, GLP1R, GNA11, GNA13, GNAQ, GNRH1, GNRHR, GPC1, GPC3, GPER1, GPI, GRB2, GSK3B, GSN,
GSTM1, GSTP1, GSTT1, GUCY2C, HAPLN1, HAVCR1, HAVCR2, HDAC3, HES1, HES6, HEY1, HGF, HGS, HIF1A, HINFP, HMGA1, HMGA2, HMGB1, HMOX1, HNF4A, HNRNPK, HOTAIR, HOXB8, HOXC13, HOXC8,
HOXD10, HPGD, HPSE, HRAS, HSD17B3, HSPA5, HSPA9, HSPB1, HSPB2, HSPD1, HSPG2, HTATIP2, HVCN1, IBSP, ICAM1, ICAM2, ID1, ID2, IDO1, IER2, IFITM1, IFNA1, IGF1, IGF1R, IGF2,
IGF2BP1, IGF2BP3, IGF2R, IGFBP1, IGFBP2, IGFBP3, IGFBP4, IGFBP7, IHH, IKZF1, IL11RA, IL13, IL13RA2, IL15, IL18, IL1A, IL1B, IL24, IL27, IL3, IL4, IL6, IL6ST, IL7, IL9,
ILK, ING2, INHA, INHBA, IRF5, IRS1, ISL1, ITGA2, ITGA3, ITGA4, ITGA6, ITGA9, ITGAV, ITGB1, ITGB3, ITGB4, ITM2B, ITPKA, JAM3, KCNH2, KDM5B, KDR, KIFC1, KISS1, KIT,
KLF4, KLF8, KLK3, KLK5, KLRB1, KPNA2, KRAS, KRT19, KRT20, KRT5, KRT7, KRT8, L1CAM, LAMB1, LAMB3, LAMC2, LAMP3, LAPTM4B, LASP1, LDHA, LDHB, LGALS3, LGALS4, LGR5, LHX2,
LIFR, LIMK1, LIMK2, LIMS1, LMX1A, LOX, LOXL2, LOXL4, LRP1, LUM, MACC1, MAGEC1, MAP2K1, MAP2K2, MAP2K4, MAP2K5, MAP3K7, MAP4K3, MAPK1, MAPK12, MAPK14, MAPK7, MAPT, MBD2, MC1R,
MCAM, MCL1, MDM2, MDM4, MERTK, MET, MGAT4A, MGAT5, MGMT, MIR106B, MIR10A, MIR10B, MIR124-1, MIR125A, MIR126, MIR135A1, MIR139, MIR141, MIR145, MIR149, MIR151A, MIR15A, MIR16-1, MIR17, MIR181A1,
MIR182, MIR1908, MIR195, MIR19A, MIR200A, MIR200B, MIR200C, MIR205, MIR20A, MIR21, MIR210, MIR214, MIR22, MIR221, MIR222, MIR223, MIR224, MIR23B, MIR27B, MIR298, MIR29A, MIR29C, MIR30B, MIR30D, MIR326,
MIR335, MIR363, MIR374A, MIR381, MIR486-1, MIR503, MIR612, MIR99A, MIRLET7A1, MIRLET7C, MITF, MKI67, MLH1, MME, MMP1, MMP10, MMP11, MMP13, MMP14, MMP17, MMP2, MMP21, MMP7, MMP8, MMP9,
MOK, MSH3, MSI1, MSN, MTA1, MTA3, MTDH, MTHFR, MTOR, MTSS1, MUC1, MUC13, MUC16, MUC4, MYB, MYC, MYCN, MYH9, NAA10, NAPSA, NCAM1, NCOA3, NDRG1, NDRG2, NES,
NEWENTRY, NFKB1, NFYC, NGF, NGFR, NHERF1, NKX2-1, NKX3-1, NME1, NME3, NMU, NODAL, NOG, NOS1AP, NOTCH1, NOTCH3, NOTCH4, NOX1, NR5A2, NRAS, NRG1, NRP1, NSD3, NT5E, NTF3,
NTF4, NTN1, NTRK2, NTS, NUAK1, NUMBL, OCIAD1, OGA, OLFM4, OLIG2, PA2G4, PAK4, PAK6, PALLD, PARD3, PARG, PARK7, PARP1, PAX2, PAX3, PAX7, PAX8, PBK, PCA3, PCDH7,
PCNA, PDCD1, PDGFB, PDGFRA, PDGFRB, PDK3, PDPN, PEBP1, PELP1, PFN1, PGR, PHLPP1, PIK3CA, PIK3CB, PIK3CD, PIP, PIWIL1, PKM, PLA2G2A, PLAUR, PLCB2, PLCG1, PLK1, PLPP5, PLSCR1,
PLXNC1, PLXND1, PODXL, POSTN, PPARG, PPP1R7, PPP2CA, PRDX2, PRDX6, PRKCE, PRKCZ, PRMT5, PROM1, PROX1, PSAP, PSCA, PSMD10, PSME3, PTEN, PTGFRN, PTGS2, PTHLH, PTK2, PTK2B, PTK6,
PTOV1, PTP4A3, PTPN13, PTPRD, PTPRG, PTTG1, PXN, RAB27A, RAB5A, RAC1, RACK1, RAD51, RAF1, RARB, RASAL2, RASSF1, RASSF6, RB1, RBM14, RBM3, RDX, REG4, RELA, RELN, REPIN1,
RET, RGS22, RGS4, RHOA, RHOB, RHOC, RNASET2, ROCK1, ROCK2, ROS1, RPN2, RPS6, RPS6KA3, RPS6KA6, RPSA, RRM1, RUNX1, RUNX2, RUNX3, RUVBL2, RXRA, S100A1, S100A10, S100A2, S100A4,
S100A6, S100A8, S100A9, S100B, S100P, S1PR1, SAA1, SATB1, SCARA3, SCGB2A2, SCHLAP1, SCN5A, SCN8A, SCNN1A, SCRIB, SCUBE3, SDC1, SDC4, SDCBP, SDHB, SDHD, SELE, SELP, SEMA3A, SEMA3C,
SEMA3E, SEMA3F, SEMA4D, SEMA5A, SERPINA4, SERPINA5, SERPINB5, SERPINB9, SERPINF1, SF3B1, SFN, SFRP1, SH3PXD2A, SHH, SIPA1, SIRT1, SIVA1, SIX1, SKI, SKP2, SLC12A7, SLC22A2, SLC28A3, SLC29A1, SLC2A1,
SLC30A4, SLC3A2, SLC45A3, SLC48A1, SLC7A5, SLC7A6, SLC9A1, SLIT2, SLPI, SMAD2, SMAD3, SMAD4, SMARCA4, SMARCB1, SMYD3, SNAI1, SNAI2, SNAP47, SOCS3, SOD2, SORT1, SOST, SOX12, SOX2, SP1,
SPA17, SPANXA1, SPARC, SPARCL1, SPINK1, SPP1, SPRR2A, SQSTM1, SRC, SRD5A1, SRD5A2, SSTR2, SSX2, ST14, ST3GAL4, STAR, STARD3, STAT3, STAT5A, STAT5B, STC1, STC2, STMN1, STUB1, SYK,
TAGLN, TBC1D3F, TBX3, TBXT, TERT, TFAP2A, TFAP4, TFE3, TFF1, TFG, TFPI2, TGFA, TGFB1, TGFB2, TGFB3, TGFBI, TGFBR1, TGFBR2, TGM2, TH, THBS1, THY1, TIAM1, TIMP1, TIMP2,
TIMP3, TK1, TLN1, TLR2, TLR3, TLR4, TLR9, TM4SF4, TM9SF4, TMED3, TMPRSS2, TMPRSS4, TMSB10, TMSB4X, TNF, TNFRSF10A, TNFRSF10B, TNFRSF11A, TNFRSF11B, TNFRSF12A, TNFRSF8, TNFSF10, TNFSF11, TNFSF12, TNFSF13B,
TNK2, TOP2A, TP53, TP53INP1, TP63, TPM1, TPO, TRA, TRAF4, TRAP1, TRIM8, TRO, TRPM7, TRPM8, TTF1, TTYH2, TUBB3, TWIST1, TWIST2, TXLNA, TXNIP, TYMS, TYR, TYROBP, UBD,
UBXN11, UCHL1, UGT1A, UGT1A1, UMPS, UPK2, UPK3A, USF1, USF2, USP17L9P, UTP20, VANGL1, VCAM1, VCAN, VDR, VEGFA, VEGFC, VEGFD, VHL, VIM, VTN, WARS1, WASF2, WASF3, WEE1,
WIF1, WNT10B, WNT2, WNT3A, WNT5A, WWOX, WWTR1, XIAP, XPA, XRCC1, XRCC3, YAP1, YBX1, YY1, ZEB1, ZEB2, ZG16B
